ARG1 (Saccharomyces cerevisiae): relations recorded in curated interaction databases

ARG1 interacts with NAB2 (BioGRID) [PMID 19840948]; NOP2 (IntAct) [PMID 16429126]; PRC1 (IntAct) [PMID 16429126]; RPN1 (BioGRID) [PMID 18757749]; SSA1 (IntAct) [PMID 19536198]; SSA2 (IntAct) [PMID 16429126]; URB1 (IntAct) [PMID 16429126]; URB2 (IntAct) [PMID 16429126].